GO term: regulation of anther dehiscence
Species: Arabidopsis thaliana
Database: Gene Ontology annotations
Description: Any process involved in the dehiscence of an anther to release the pollen grains contained within it.
Identifier: GO:0120194
Parent terms: is a regulation of reproductive process
Regulates: regulates anther dehiscence
Child terms with annotated genes: positive regulation of anther dehiscence (2); negative regulation of anther dehiscence (1)
Aspect: biological process
Evidence codes: IMP mutant phenotype

Genes annotated directly (1):
- AT1G19740 (ATP-dependent protease La (LON) domain protein): acts upstream of or within, IMP PMID:31701529

Further genes annotated to more specific terms (3):
- ARF17 (auxin response factor 17)
- AT4G13540 (golgin family A protein)
- MYB108 (myb domain protein 108)
